Antigen-presenting cell, Skin
Mus musculus, CellMarker 2.0

Cell Ontology: CL:0000145
Papers: A transcriptomic map of murine and human alopecia areata. JCI insight 2020 (PMID 32453712)
Tissue: Skin
Condition: normal

Marker genes (4):
- Cd207 (CD207 antigen): experiment (PMID 32453712)
- Itgam (integrin alpha M): experiment (PMID 32453712)
- Itgax (integrin alpha X): experiment (PMID 32453712)
- XCRL: experiment (PMID 32453712)
